Organism: Homo sapiens
Source: Enrichr library Cancer Cell Line Encyclopedia
Set type: genes highly expressed in a cancer cell line relative to other lines
Resource: https://portals.broadinstitute.org/ccle/home

Genes (58):
ANKRD33, ATP8B3, C19orf18, C1QTNF6, CCN5, CCS, CILP2, CSRP3, DHRS2, DNAH2, EFHC2, GALNT15, GPER1, H1-1, LDHC, LIAT1, LINC00313, LOC100128840, LOC100130894, LOC100287558, LOC100506082, LOC100506174, LOC100506684, LOC100506791, LOC100631378,
LOC386758, LOC400680, MYH16, ODAD3, PCDHB8, PCDHGB5, PCED1B, SEC14L4, SERPINB4, SHOC1, SLC24A4, SMPX, SNAI1, SUN3, SYCE2, SYCE3, TCN1, TDRD9, TNNI3, TTYH1, WFDC10B, WFDC3, ZNF114, ZNF132, ZNF257,
ZNF470, ZNF471, ZNF556, ZNF582, ZNF626, ZNF677, ZNF836, ZNF880

Gene list: NCIH1975 LUNG
